xeroderma pigmentosum group B
Xenopus laevis, Alliance of Genome Resources disease annotations

A xeroderma pigmentosum characterized by that has material basis in mutation in the ERCC3 gene on chromosome 2q14.

Identifier: DOID:0110850
Synonyms: xeroderma pigmentosum, complementation group B; XPB; XPBC
Parent terms: is a xeroderma pigmentosum
Evidence codes: IEA electronic annotation

Associated genes (1):
- ercc3.L (excision repair cross-complementation group 3 L homeolog): implicated via orthology, IEA based on ERCC3 (Hsa)
